# negative regulation of engulfment of apoptotic cell

Organism: Caenorhabditis elegans
Source: Gene Ontology annotations
Aspect: biological process
Evidence codes: IGI genetic interaction; IMP mutant phenotype

Any process that stops, prevents or reduces the frequency, rate or extent of engulfment of apoptotic cell.

Genes annotated directly (4):
- abl-1 (F-actin binding domain-containing protein;Tyrosine-protein kinase;Tyrosine-protein kinase abl-1): involved in, IGI with ced-1, mig-2 PMID:19402756; IGI with ced-6 PMID:19402756; IGI with ced-7 PMID:19402756
- mtm-1 (Phosphatidylinositol-3,5-bisphosphate 3-phosphatase mtm-1): involved in, IGI with ced-1 PMID:19816564
- mtm-3 (Phosphatidylinositol-3,5-bisphosphate 3-phosphatase MTMR3): involved in, IGI with mtm-6 PMID:19816564
- pdr-1 (E3 ubiquitin-protein ligase parkin;RBR-type E3 ubiquitin transferase;Ubiquitin-like domain-containing protein): involved in, IMP PMID:24625979

Identifier: GO:1901075
Synonyms: down regulation of engulfment of apoptotic cell; down regulation of engulfment of apoptotic cell corpse; down regulation of engulfment of cell corpse; down-regulation of engulfment of apoptotic cell; down-regulation of engulfment of apoptotic cell corpse; down-regulation of engulfment of cell corpse
Parent terms: is a negative regulation of phagocytosis, engulfment; is a regulation of engulfment of apoptotic cell; is a negative regulation of apoptotic cell clearance
Regulates: negatively regulates engulfment of apoptotic cell
